Organism: Homo sapiens
Source: Enrichr library ENCODE Histone Modifications 2015
Set type: genes marked by a histone modification in a cell type, from ChIP-seq
Resource: http://genome.ucsc.edu/ENCODE/downloads.html

Genes (2000):
FAHD2A, STPG1, STXBP1, PRCD, SLC9A7P1, MIRLET7I, AKIRIN2-AS1, AP4B1, NCOA7, NEURL4, SEC61A2, CCNJL, SLC2A10, ZNF260, N4BP2, PAQR9, FHIP1B, WDR90, HIGD2B, IFIT2, EPHX1, SNORD82, FAM111B, F12, ANO10,
MTCP1, POLR2B, RPS24, FOXK2, H4C1, INPPL1, DELE1, CCDC110, NIPSNAP3B, DOCK8, SESTD1, LINC00111, EDF1, EIF1AY, NFKBIZ, METTL1, ZNF883, JAK3, BHMT2, TP53TG1, ZDHHC13, LOC100506874, DDX60L, VPS18, F7,
LOC100134868, GSTCD, ZNF398, USP34, RAP1GDS1, MIR1204, ARID4A, DPY30, PCDHB18P, SPMIP4, BBLN, FYB2, PUS7L, SYF2, NDUFA2, CCDC9, CPTP, LOC645431, LOC100505549, SEPHS1, SBF2, SERPINB9P1, BBS4, PAQR7, MTX1,
CHMP5, RNF123, LOC439994, RAB4B, ARMC7, PPP5C, CERK, TMEM37, TTLL1, PPP2R5E, RNU11, MIR1234, DDX51, CNN1, GFER, SPATA6, AFG2A, TFIP11, SIRT2, PALS1, ZNF790, CCDC137, AKR1C4, KIAA1328, SSH2,
ELF1, IRF5, TMEM230, NDUFAF2, PATL1, PRPF31, PPID, VMA12, TMEM183A, OAS3, GPATCH11, LOC728613, DNAJC14, ZNF524, DRC3, RAB4B-EGLN2, ZDHHC5, VCF2, UBE2T, LOC257396, ZNF271P, TMEM45A, HEY1, GPX7, AP2A1,
C6orf62, POLG2, UBOX5, CD83, ZNF565, CMC4, YIF1B, ITIH4, NKIRAS1, PDZD9, PRMT9, TECPR1, SMS, PHF7, MAB21L4, SDHAP1, HS1BP3, IDH3A, ZNF697, OGFOD3, SAFB2, NQO2, SACS, PLAU, ZNF585A,
FAM86EP, COG8, DRG1, CYP4F2, USP20, OSR1, LOC253039, M6PR, MMP15, TREX1, SLC4A3, ZFP30, MCM5, FCHSD1, DENND6B, STAG3L4, NAA60, TMEM17, C19orf25, SHISA5, MAP3K6, BPGM, NAALAD2, ZNF286B, LIMA1,
MTFR1, CEP63, LOC284385, PARP16, R3HDM4, CCDC7, ZDHHC19, CPA1, RIPOR3, PLTP, DAPK3, MX2, ADCK5, PRPF38A, IFITM1, H2BC10, IFT70B, PITPNB, SUSD3, LOC100294362, TPR, MIR4665, DNAJC28, TEAD2, HARS2,
UTS2B, RFT1, LRG1, TSPAN9, BORCS7-ASMT, FASTKD5, PAN2, ECHS1, MIR152, MTOR, DYNLT3, CAPZA1, NDUFS3, TRMO, SNRNP40, ZNF169, RAB8B, ACOT1, UQCR11, CEP170B, SLC35E2B, TDG, CHAMP1, SAFB, NAGA,
SLC25A12, C7, IL12RB1, FAM76A, RPAP3, APOC1P1, LOC643542, DNPEP, RABGGTA, SLC22A7, RAB27A, ANKRD16, QARS, MT1F, PERM1, CHCHD10, TRAPPC2B, ATP5MK, BCL2L13, MIR2117, BMAL1, TRAM1L1, AASDH, LINC02249, FTSJ3,
SLC7A9, TMEM131, OSTF1, SPRED1, RFPL2, ZNF843, ARL2-SNX15, IFT22, CFAP210, PPM1E, BBS1, OTULINL, PATJ, UCHL5, QTRT2, SLAIN1, TMEM39B, TLR3, VPS35L, NUDT4B, TBC1D10A, ULK3, KPNA5, INSIG2, EHBP1L1,
MAPDA, ANKRA2, PDCD11, SEC22C, MED11, KCTD11, DXO, AHSA1, LOC643037, LOC387723, RNF217-AS1, TMEM74, CREBBP, CAMKMT, CAPN15, FBN1, GEM, FAM47E, LOC646851, KLF12, RAB5B, SHARPIN, FLT3LG, ZAP70, MYOF,
FAM3B, ENPP7, RYK, YRDC, PDILT, SRP72, ATG12, CARINH, RHOV, LOC92249, ITPR1, UCN3, TREH, ADAT2, BORCS7, COX7A2, ADAMTSL5, VPS53, SIRT4, KIF14, RBM4, ERMAP, KLC1, COLCA1, TIMELESS,
CYB561D1, GLTPD2, ABCG5, RBMX2, ZNF514, TSC2, MTCH1, RSPH14, ARMC3, CKMT2, TSEN2, LHFPL6, COQ9, TAFA2, MDN1, AZGP1, ARPIN-AP3S2, ANKIB1, HSD52, LOC400752, ZNF142, NECAP1, SNAPC1, ARL2, JOSD2,
ID2, ZNF112, PTGDR2, CTSA, RNF180, ARPIN, RBM25, EXD1, XAB2, AP3S1, TIMM8B, UFSP1, ODAD3, VOPP1, ZNF324B, FBXO16, SERPINC1, HELQ, DUSP4, RNF25, RABL2B, DNAJC27, SF3B2, INO80, OAS1,
PFKFB4, TOMM20L, YJU2, MRPS12, CIMIP2A, IRGQ, RBM7, TIMP1, TUBB2A, PRECSIT, CIMIP2B, MIER1, LOC401980, LINC00240, CYB5D2, LOC100287314, FCSK, FANCM, LOC100507299, HMGCS2, LBX2, JAK2, NUDT5, TRIM9, PET100,
RMND5B, DTD2, MDK, PRR18, GMPPB, STRN, PPM1G, LRRC40, PIGF, PTGR2, ZFP69, POLQ, PEX39, CRYAA, DEMA1, ZDHHC14, TTLL11, ABHD11, ZNF2, ACY3, LOC440600, TYK2, C1GALT1C1, ABCG8, TPGS1,
DYNLRB2, CHFR, MIR3687, CDC6, GOLGA2, ADH5, CEP41, LOC100507462, GALNT11, ZNF285, WDR54, INTS12, MROCKI, PCDHGA1, TMEM250, KPTN, MACF1, PFKM, C11ORF48, MROH8, EDEM3, CHCHD5, AZIN2, CDK9, POLH,
MRPS9, NUDT16L1, CEP83, ANKRD37, KHNYN, RASD1, CEP290, GMPPA, ATG10, SYT7, RASL11B, ZNF579, PLEC, MTIF2, GUSBP5, RNASEH2A, SPATA4, SPRYD3, SMC5, KLHDC7A, ALG2, YTHDF3, MORN2, TUBD1, CASP4,
STRBP, MAPRE3, CHAC2, ZFC3H1, NBAS, DNAJC27-AS1, ARFIP2, SNX21, MRPS21, TLE3, TRIP4, LOC554206, CHADL, NFX1, MAML1, AUNIP, SMO, HELB, THRB, RNF166, LINC02908, TXNDC16, HAVCR1, SNORA7A, FAM86DP,
TATDN3, COL7A1, ZNF486, ZNF611, ANAPC2, RMI2, SCN8A, ANKRD34A, YIPF1, ASB9, PTRH2, TBC1D31, SLC2A8, TIMM10B, DDX6, CARMIL1, SLMAP, PYCR3, CTU2, ASB7, SNORD42B, THADA, POMP, SLC71A3P, BIRC3,
QTGAL, SDF2, SCAMP2, SFXN2, IRF3, PIK3CA, B9D2, WASHC2EP, STMP1, RUSC1-AS1, TACR1, MESP2, RHOG, NDUFA11, TAF7, TEFM, HACL1, ZNG1C, FBXO48, CNPY4, MPPE1, MT1E, BEST1, PIGX, NMNAT1,
SPA17, TOP2A, DTX3L, BORA, EMC6, DNAJC22, TMEM44, SNORA16A, PPP2R5B, LOC400927, CHRAC1, LOC283922, CCDC138, SAV1, FAM149B1, SLC35D4, TAF13, CACTIN-AS1, SLC51B, SYPL2, ERCC6L2-AS1, TMEM198B, MFSD1, VPS4B, CRELD1,
GDI1, ANXA13, CINP, RRP1B, QPCTL, MLLT10, SIX5, HADHB, PRIM2, PLOD1, SUOX, FAM151A, FZD1, EPC2, SMDT1, APOL6, GRIPAP1, ST7L, GNAQ, POLR3D, ZNF491, SLC22A11, DPY19L2P3, ZNF250, MRPL48,
LRRC42, MRPS15, GUSBP4, WDR5B, SPINDOC, ZNF622, CBX3, ZNF613, SMC2, ZRANB3, POLR3K, FPGT-TNNI3K, RBP7, ZNF432, MIS18A, SRM, SYVN1, NFATC4, HSPA13, MRPS27, PKHD1, BBS9, TMEM67, MIR4767, NPAT,
RTTN, TTC39A, SMG7-AS1, SELENON, DFFB, IL17RA, TTC28-AS1, PYGO2, LOC400084, CDCA5, DNAL1, FBXO45, ZCCHC12, PHC1, SLC16A5, TFAP2E, MFSD11, ABCG2, SKA1, SLC2A4, GJC3, WBP2, NSMCE3, PHOSPHO2, SYBU,
CREM, C1R, RPPH1, PMS1, LOC100505933, ZNF813, HYOU1, LINC00265, ERCC6, FDXR, CENPN, AMN1, FBXO25, C11orf65, DEGS1, FAM99B, ALKBH4, LTBR, OSCP1, C16orf46, ECD, XPO4, REEP3, CTSC, PHKB,
MIR9-2, KIAA1586, NDUFS5, COPE, CSDC2, VAMP1, LDAF1, POLR2K, CETN3, LYSMD1, LACC1, SLC18B1, FAF1, LOC100505894, CSTF2T, SH3BP5L, ZNF696, FBXL18, MIR4471, EIF2B4, CYP46A1, CFAP90, TRIM62, NTHL1, LNPK,
PHKG2, EFCAB12, ERICH6, MIR3143, C21orf58, KCTD5, NXT1, PHOSPHO2-KLHL23, ELAPOR2, HIRIP3, SERAC1, BCAS3, KCNJ10, HSD17B7P2, SNRNP25, SLC26A2, USHBP1, MIR4754, SMIM29, LCN2, KCMF1, RPUSD1, C5orf34, GLOD4, ZDHHC16,
PHKA1, GTF2H2C, ALG14, ZNF496, HDAC6, SNORD2, ERCC8, COMMD10, FAM162A, MCTP1, ZNF18, CDC27, TLCD2, TNFAIP1, SULT1A2, CHCHD6, LOC100499484, NAPEPLD, ESRP2, SUGT1, FLYWCH2, NAA38, SLC38A4, SUMF2, GNS,
PDP1, ZYX, KIFC3, SANBR, SASS6, MIR3649, RNF138P1, ZBTB5, OAZ1, CREBL2, ADAM17, GART, TAX1BP3, CDK11A, HDAC1, TECPR2, TMC8, ITGB3BP, ASB16-AS1, ARHGEF37, SGSH, EOMES, CREB3L3, TEF, SKIC3,
SLX4, SLC9A3-OT1, TVP23C-CDRT4, AMDHD1, STK40, ARB2A, NSL1, NOL8, DHFR2, TVP23C, LOC100506033, PPDPF, ATP6AP2, LOC646762, BCL2, HASPIN, SMIM26, NAA40, SETD3, MLF1, KMT5C, ACTN3, CYP2S1, DKK4, WDFY3,
ING2, TTC23L, SLC33A2, COL26A1, TP53BP1, KRIT1, CRTAP, NDUFB9, C8B, GOLT1A, TMEM183BP, CYP8B1, MED7, PPIC, NUBPL, ZFYVE26, MIR210, TSGA10, CCDC180, C9orf50, TMEM25, TMEM267, PCDHA7, SLC35A2, FBXO8,
KIAA0232, TOMM5, MRPL50, MFN1, RPS6KA5, LOC375190, MDP1, SMYD5, TGFB1I1, NOP53, ABL1, LINC00494, TTLL12, CELSR2, CAMTA1, LOC284276, PLD2, GPRC5C, CA12, UBE2G2, IFNLR1, ZNF783, NALF2, NXN, CRPPA,
DLG4, ASTE1, ZNF791, C4orf36, LRP12, GPD1, OGDH, MTUS1, LOC100505648, MCPH1, SAP18, LRRC73, PRKCD, METTL27, MRPL55, CDC14A, LOC100506409, CALML6, FBF1, SDHAF4, GCN1, ZNF225, ZNF276, ARHGEF40, POLR1H,
ACSM2B, ARMC1, EFCAB7, ZNF544, FJX1, KIF11, BSN-DT, GRK3, ICA1L, DNAAF8, INSR, RNASE8, BRCC3, DGCR6L, TPMT, SGMS1, TAF6L, LGALSL, LIPT1, CIPC, STARD9, RPL23AP7, PRKAA1, LCMT2, MRPL30,
BRD1, MKNK1, WASHC2A, ZNF165, MGC16275, RFNG, LINS1, MTHFSD, MRTFB, SPINK4, GNPDA1, PCIF1, DNM1, KDM2B, SCN1B, MBOAT4, RGPD8, SNORD46, ZFPL1, TSPAN15, ZSCAN22, RBFOX2, TMCO4, CD8A, URB1-DT,
CDH16, LOC254100, CEP70, SLC2A12, LOC645513, RNF41, PRXL2C, ZNF221, POP4, SNORD4A, TMEM129, TAOK1, NPHP4, TMEM128, CDK11B, NEMP2, LOC100506844, RITA1, GATB, SUGP2, COL4A6, BCKDK, MIR933, TBC1D2, MPV17L2,
CIMAP1C, PIGB, ZFTA, TMX4, DYNLT1, CMPK2, HDAC5, LOC100287482, FAM110C, DIXDC1, PRORP, RPA1, TCEANC, ABCC5, CIMAP3, ENO2, ASPA, DMPK, ABLIM1, CAPN11, MANEA, ABHD6, NIPAL1, SSU72, ZNF24,
COCH, CYB561A3, ARMC2, TAF10, ARSA, VMP1, RBM12B-AS1, GLRX, MCM8, MED14, ZNF10, PAK6-AS1, TLE5, DDX42, URB1, RAB19, PHYHD1, MIR4646, FUCA1, GAS2L1, L2HGDH, TMEM192, MASTL, ERCC1, IFT122,
WASHC2C, FBXL19-AS1, LZTS3, RNASEH1, VEZT, MAP3K13, NPB, SLF1, KCTD9, IFT52, TMEM167A, LOC144486, SLC38A12, TIRAP, DENND2B, UBE2D4, CYP2J2, CA9, LTBP2, TROAP, CASP8AP2, CYP4F12, METTL21A, HMMR, ABRAXAS1,
CEP104, SLC6A9, DHX29, RBM38, MTREX, LOC100505681, CADM4, FLJ30679, HKDC1, MRPL39, SPICE1, TBX2, KCTD13, FAF2, DSCC1, TMEM9B, SEC16B, LENG1, BICD1, CTNS, FUNDC1, L3HYPDH, TERF2IP, IMPA1, ACO2,
SNX4, ATOSB, KREMEN2, COX19, TAF6, SIPA1, CCDC169, PLEKHH3, EBI3, ACTRT3, EDEM2, ATR, SLC12A8, SNRNP200, LOC100506686, DNMT3A, MTFR2, NLN, MOB3C, MOSMO, POP5, PSMD5, SLC12A5, MIPOL1, LOC389765,
PSTPIP2, STAT6, H2BC9, PRRT4, AGAP2-AS1, ZNRD2, ARHGAP42, NICN1, FBXL9P, OSTM1, ZDHHC18, ADAM15, THOC7, BLM, SENP7, VPS50, ERBB2, UNKL, ZSCAN12, TMEM256, LOC440335, AMMECR1L, SLC37A2, PAK1IP1, PXT1,
RPS2, ZDHHC3, DNAJB5, NELFB, LENG9, TOP6BL, MZT1, SCARB2, SLC71A1, PPFIBP2, TYMS, DEDD, NAA20, AGPAT2, RNGTT, SHPK, ERAL1, CLBA1, DYRK3, ENTPD3-AS1, SAMD9, LYSET, MYO9B, CEP76, GTF2H2C_2,
RNASEH1-DT, MUSTN1, KBTBD3, GLI4, RASSF3, LOC254128, ARMC9, HCAR1, CDC123, PCED1A, CD24, TUBGCP4, LOC728392, PTPA, E2F7, TMEM117, PIP4P2, KRT10-AS1, LOC202781, ZNF585B, AHCTF1, LOC388387, DAW1, SLC25A18, PROSER3,
ETNK2, ADAM22, SVIL, ZC3H12C, DMAC2L, VTRNA1-2, CMC1, ADCY6, RAD9A, MYCBP, SEL1L, RRP36, KANK2, SCNM1, RBM34, UBE3B, SEC31B, NEMP1, BTN2A3P, USE1, FRMD1, CASS4, EIF5A, TATDN1, CRABP2,
CCDC57, ZNF34, LOC100128640, CNOT6L, CSGALNACT2, EMBP1, NMRAL1, GATD1, TGFBRAP1, SPAG5-AS1, ELP3, EFCAB9, S100A14, C14orf119, SEMA4F, MEX3B, HBP1, FLJ36777, TRAF2, CENPP, TRAPPC8, ZNF420, PCDHGB1, OTUD1, VRK2,
FAM111A, CUEDC1, ZNF81, FBXO10, POLR2I, LOC201651, C5AR1, MBD5, PMS2P5, PPP2R3B, TIGD6, SRCIN1, SLC19A3, MED29, CROT, CCZ1B, UNK, CASK, NOD1, KLHDC1, NCAPD3, SIGMAR1, LOC100287177, IP6K1, ERCC2,
CHERP, LPIN3, AKIP1, ZNG1E, LIPG, TRAF5, LOC728819, POLD3, PDZK1, RFX1, BAG1, PLIN5, ANO5, ZNF721, TMEM256-PLSCR3, ATOSA, UBL5, CFAP298, LINC00955, SETD4, CRAT, MYDGF, DCAF6, CCDC97, ORC1,
UCHL3, MCM3, TCN2, BROX, LOC400548, APBB1, PDK3, FANCD2, GPX8, PPP1R3F, SLC25A46, LOC648987, MRPL58, ARHGAP10, HLA-L, CYB561D2, SUPT6H, CCDC102A, ZNF836, FBXL6, FAM227B, CENPH, BOLA3, LOC100127983, SEPTIN12,
PPIB, LOXL4, SGTB, ASAP3, USP5, FTSJ1, TIGD3, TMEM60, RDH5, PTCH2, ZNF300, MRPS34, UFD1, TPRG1L, ABHD14B, SLC26A11, POLE4, ASCC2, MYO1D, DYNC2I2, SNORD26, APBB3, MIF4GD, ANKS3, UBA7,
ELMO2, SHBG, POLDIP2, SLIRP-OT1, SLC9A1, TIPIN, FAM24B-CUZD1, NUDT19, IGF2BP2-AS1, YAF2, BCAS2, MIR320A, ZNF815P, PCOLCE, ERICH4, CFAP77, TMEM87A, ZBTB45, MCMDC2, ZNF546, LRRC1, APOC1, VAMP4, BTD, EFNB1,
ZNF286A, DNALI1, ANKRD40, ZNF784, IK, RNASET2, ANAPC1, LOC729156, KIF20B, GHRL, CFAP68, MEA1, RPS23, HRC, ATRX, MIR3180-4, STX4, TOB2P1, LIN7A, EPSTI1, LLGL1, LOC100128822, MTERF1, TAF9B, MST1R,
ENTR1, CEP152, LOC100130987, LINC03042, TSG101, ACOT11, LOC100134015, WDR38, ASB13, ACOT8, CREBRF, ARNT2, CNOT3, PCOTH, C1QL4, ANKRD26, PILRB, PPP1R42, VPS16, REX1BD, LOC100506548, EEF2KMT, GSTM4, MOK, DUSP10,
MDFIC, DDX3Y, HELLS, WDR4, ITIH1, MIR4664, ZBED3, MON1B, ZSCAN20, STIP1, SLC25A11, YOD1, PTCD2, ANKRD36, P2RX6, BBS2, PTMS, KARS1, LOC100507564, B3GALT2, LOC149837, GLOD5, TMEM82, LYST, IPMK,
PCBP4, ZNF846, CCNP, DHRS1, MVB12B, RRAGC, RINL, CARMIL3, RSAD2, TNFSF4, RHOJ, TENT5C, CES4A, SRSF11, SDHD, SENP2, BOLA3-DT, ADPRH, MOSPD3, SCML2, RTP4, PXYLP1, TBL3, ZBTB2, LOC100505715,
TCTN2, HPS3, JUNB, KRAS, SGSM1, ARSK, TAF12, RASL10B, LOC391322, ZNF501, WDR62, ESD, THAP2, HPX, RSL1D1, MRPS2, ACADSB, DYNC2I1, TTLL7, HEATR6, TMEM8B, CTSO, CHKB-CPT1B, JAGN1, CEP162,
BLVRA, IGF2BP3, CSRP2, RUSC2, HFM1, FBXL22, UTP25, LAMB1, ATP23, PNISR, ARL6IP6, BTF3L4, LOC100287015, AFG3L1P, SLC25A45, GPR3, SCAND3, HEATR5B, ZFP69B, TRIM3, SNX16, CRYL1, CCDC15, TNFSF9, ATXN7L2,
RPLP2, LOC643770, HADHA, RASSF6, SETD2, SNORA18, ATG9A, ZBTB3, LOC399815, PSMC3, MIR636, DPH5, EMC4, TMEM205, TYW2, RASA1, KBTBD4, SLC17A5, YIF1A, COPG1, USP49, C19orf12, ATP13A2, CYB5D1, LOC100132707,
FLNA, GTF2F1, RSPH3, WDR35, CLP1, SUGT1P1, IDH3B, ZNF700, H2AC11, NUDT21, ERI3, HAUS5, ZNF391, CRIP3, RAD51AP1, RFXANK, PDE7A, INTS13, SLC38A9, UQCR10, PSMG3-AS1, SLC60A2, ANKRD28, GPR35, IFT74,
RSU1, HERC3, PPME1, ARL15, AMZ2P1, CYP2U1, UQCRH, RLBP1, PJA1, ESR2, SMPD1, MSANTD4, LMOD1, MIOX, ARAP2, PTPN14, PSMG3, ADGRG3, DNAJC18, ABHD17B, RECQL5, CORO1A, TUT1, AGTPBP1, SLC38A10,
PTGFRN, MMP23B, IWS1, ARHGAP45, DPY19L3, SLC41A1, SLC12A2, CCDC107, ZNF74, RCOR1, PSMC4, IKZF5, PRICKLE3, LINC00954, LOC100507194, ZNF629, ZNF174, PPP3CA, FGF20, POLR2J, HSCB, CCS, RDH10, VPS33A, CDKN2D,
RASSF7, STUB1, ABHD18, FOXJ2, GPR162, SPAG5, VPS9D1, AKAP5, PACS2, TMEM208, MMAA, CHMP4A, NME6, CLDN3, DTWD1, MCIDAS, ACIN1, SAP30BP, NMI, PSME3, PRKAR2A, SLC28A1, DDX55, PCDHB14, BTN3A3,
ENDOV, TLCD1, PSMD13, INTS11, ITCH, TMTC3, ILF2, GLYCTK, AHI1-DT, BEX2, ST3GAL3, ARFGAP2, HIP1, SNX17, PLEKHM1P1, ANKRD24, UBE2E2, ANXA11, MRM3, WDR1, TRIB2, KDM4A, CPD, TMED6, PNO1,
DPM1, NDUFV3, SON, GLT8D2, ZKSCAN4, CCDC183, ITFG1, RAB3IL1, ERLN, H2AC8, RPP40, LRIG2, DOCK7, CCDC87, NDUFAF3, GALE, HBEGF, MAP3K11, HPCAL1, TYW5, LOC100129250, ARMC6, JMJD4, SLC17A1, WDR45,
UBE2W, NECTIN3, H2AC20, DCTD, ARMH3, DNAJC19, PEX1, EGLN2, LOC647323, B3GNT9, CYSTM1, EIF2S1, LOC100507053, XPO5, ZNF252P-AS1, PRR19, CUL9, LYRM2, RFC2, PIF1, RASGEF1B, PCDHGB2, ARL3, MIR200A, NIT2,
EXOSC7, RELCH, STRIP2, PARPBP, CCDC169-SOHLH2, RCE1, RGS9BP, KLF2, NDUFAF1, TMED4, ZNF451, ZNF440, ANKRD63, OSBPL3, CRK, TMED1, LOC286467, HAL, ZNF566, ACVR1, BTBD10, SCPEP1, SIPA1L3, CNOT9, EFHD2,
OAS2, ALKBH6, GUSBP1, LINC01549, MCC, REEP4, DMGDH, ZDHHC8, TM4SF4, AREL1, PGGHG, EDN1, TGM2, IFIH1, RIC8B, STK36, MAGOH, P2RX7, GAREM1, GSTT4, POTEF, ITPR3, TMCO1, SERPING1, ITPA,
LPCAT1, SLC39A1, PEX26, EME2, TM7SF3, MOAP1, RABL2A, CEP89, DNAI4, SAMD4B, MED28, COL2A1, TMCO6, RUNX1-IT1, SLC66A1, WDSUB1, SCYL2, PEX12, SNORA31, SSNA1, ABCF2, H2BC4, STIM1, DUS4L, TBC1D23,
LOC100144603, CLDN19, TMEM161B, DDX11L2, PCSK5, EIF4ENIF1, UNC93B1, MITD1, EFHC1, POLR2J3, ZNF528, SSBP3, ZNF561, LOC200772, MAN1C1, PTRH1, SPATA24, GAN, TMEM80, RPL4, CBY1, BABAM2, CHTF18, NBEAL2, EIF2AK2,
ATM, FAM47E-STBD1, MAPK3, SLC38A6, RPIA, RPP25L, DHX30, TADA3, ZNF547, RHCG, PLEKHM2, PACC1, PTK2, HS2ST1, THOC1, FLACC1, MANBA, CDHR4, LOC441242, LOC100128531, CHKB, MYBL1, QRSL1, ZNF747, SP2,
PORCN, AASDHPPT, LOC100131347, PHF10, RAB15, RAD51, PRRG4, SEC14L4, LOC730102, FAM24B, TMEM147, KCNJ11, ZNF773, ANAPC16, CIAPIN1, SV2A, DIMT1, OTUD6B, CREB3L4, TIMM29, PPP1R3E, THAP7-AS1, TLNRD1, NAXE, VTI1A,
LOC100133991, MEAK7, KIAA0825, TTPAL, GTF2F2, DMXL1, LOC100134713, PLCXD1, SNPH, ECH1, POLR3GL, PTAFR, FAM161B, LOC100506451, CYP2D6, RALBP1, RALGAPB, DHX57, BPNT1, ERP44, SUSD1, LOC144571, PRR5-ARHGAP8, NEO1, ZNF79,
PLAG1, MIR760, CRIPT, RELL1, EXD3, AK9, MRPL23-AS1, ZNF438, RPUSD3, NUDT6, MRNIP, CAPS2, ARHGAP40, ZNF517, LOC728175, GSS, MATCAP1, DNAH7, SLC7A7, HNRNPA1L2, GNAI3, FBXO4, TAPBPL, AHI1, RCOR2,
SLC52A2, MMUT, MICAL1, TTK, LRRIQ3, OASL, POLR2H, BIRC7, ZSCAN2, BYSL, FAAP100, BCRP3, MBD4, TSPAN31, MRPL9, TSC1, VESTAR, SP110, NOVA1, DENND2C, HES1, BANP, PC, ANXA3, GAPDH,
TACC2, PRKACB, SFRP4, MTMR9LP, METTL18, ZNF576, FPGT, BPIFB1, ZC3H12D, SCLY, AIDA, TMEM87B, ERGIC3, MTARC2, PLA2G4C, WWC1, NUP133, ALDOC, ZFAND4, NAA15, C17orf75, NR1D1, SRGAP3, ZNF529, HP,
ARID3B, SEMA4B, TOX4, ZNF589, C19orf73, SLC9A6, RAB2B, VPS11, NDUFAF8, DDX60, KCNAB2, IFI6, CHCHD4, IFT20, PPM1M, DHRS4L2, PTPDC1, FBXO17, SENP1, CARMIL2, SLC35E1, ZBTB20, PREPL, MTA3, CABYR,
STEAP2, EHMT1, MX1, RAB13, HIBADH, PLPPR1, KLHL32, LYRM4, CEP78, KIF6, PCMTD1, ZNF527, CPNE2, KLHL22, RBM42, IL12A, DNAJC17, LRRC8B, C9orf163, BCS1L, LOC550643, KIAA0513, ZNF571, PCDHB15, HSPA6,
PARD3B, MIR101-2, MBLAC1, CMYA5, DET1, IDH3G, SERPINA4, ZNF582, URGCP, OLFML3, EPB41L5, ZNF442, LOC100507086, ACTA2, CPN2, TAF3, SGO1, LOC100506385, OBI1, NEK9, DOK1, SMYD4, CARD8, PGM2L1, NPEPPS

Gene set: H3K9ac HepG2 hg19
